GO term: telomeric repeat DNA binding
Species: Sus scrofa
Database: Gene Ontology annotations
Description: Any molecular function by which a gene product interacts selectively and non-covalently with a telomeric DNA repeat sequence.
Identifier: GO:0042162
Synonyms: telomeric repeat binding
Parent terms: is a sequence-specific DNA binding
Child terms with annotated genes: double-stranded telomeric DNA binding (9); single-stranded telomeric DNA binding (15); telomeric G-quadruplex DNA binding (2)
Aspect: molecular function
Evidence codes: IBA biological aspect of ancestor; IEA electronic annotation

Genes annotated directly (5):
- RPA2 (replication protein A2): enables, IBA
- ACD (ACD shelterin complex subunit and telomerase recruitment factor): enables, IEA; IBA
- XRCC6 (X-ray repair cross complementing 6): enables, IEA; IBA
- TELO2 (telomere maintenance 2): enables, IBA
- XRCC5 (X-ray repair cross complementing 5): enables, IEA; IBA

Genes annotated directly: enables, IEA (12):
POT1, HNRNPD, NCL, SMG1, TP53BP1, ZBTB10, TERF1, UPF2, PIF1, UPF1, TERF2, HMBOX1

Genes annotated directly: enables, IBA; IEA (8):
SMG6, UPF3A, TERF2IP, SMG5, TINF2, CTC1, TEN1, STN1

Further genes annotated to more specific terms (14):
A0A8W4FCQ0, A0A8W4FHW6, A0A8W4FJN0, A0A8W4FPE7, APEX1, BLM, F1SA35, HNRNPA1, NABP2, PURA, RAD50, RPA1, WRN, ZBTB48
